abnormal cd8-positive, alpha-beta t cell physiology
Mus musculus (genes given as human orthologs), Harmonizome dataset MPO Gene-Phenotype Associations

any functional anomaly of the subset of T lymphocytes that express the CD8 marker on the cell surface (Mammalian Phenotype Ontology, MP_0004392)

Link: http://www.informatics.jax.org/searches/Phat.cgi?id=MP:0004392
Set type: phenotype
Association: gene-phenotype associations from phenotyping studies of knockout mice
Measurement: association by various assays depending on phenotype

Genes (86):
- CD3G (CD3 gamma subunit of T-cell receptor complex)
- IFNAR1 (interferon alpha and beta receptor subunit 1)
- PSMB10 (proteasome 20S subunit beta 10)
- GZMB (granzyme B)
- LAT2 (linker for activation of T cells family member 2)
- BATF3 (basic leucine zipper ATF-like transcription factor 3)
- TNFSF9 (TNF superfamily member 9)
- IL20RB (interleukin 20 receptor subunit beta)
- STAT6 (signal transducer and activator of transcription 6)
- PTPRC (protein tyrosine phosphatase receptor type C)
- BBC3 (BCL2 binding component 3)
- MBTPS1 (membrane bound transcription factor peptidase, site 1)
- FOXP3 (forkhead box P3)
- CD28 (CD28 molecule)
- TIPE2 (TNF alpha induced protein 8 like 2)
- IL6 (interleukin 6)
- TPP2 (tripeptidyl peptidase 2)
- CD274 (CD274 molecule)
- PTPRCAP (protein tyrosine phosphatase receptor type C associated protein)
- ELF4 (E74 like ETS transcription factor 4)
- CARD11 (caspase recruitment domain family member 11)
- CHRM1 (cholinergic receptor muscarinic 1)
- TAP2 (transporter 2, ATP binding cassette subfamily B member)
- PIK3CG (phosphatidylinositol-4,5-bisphosphate 3-kinase catalytic subunit gamma)
- HSH2D (hematopoietic SH2 domain containing)
- TAPBP (TAP binding protein)
- VAV1 (vav guanine nucleotide exchange factor 1)
- LCK (LCK proto-oncogene, Src family tyrosine kinase)
- PRF1 (perforin 1)
- RRAS2 (RAS related 2)
- CD226 (CD226 molecule)
- RABGGTA (Rab geranylgeranyltransferase subunit alpha)
- STX11 (syntaxin 11)
- XCR1 (X-C motif chemokine receptor 1)
- TNFSF14 (TNF superfamily member 14)
- BCL10 (BCL10 immune signaling adaptor)
- UNC13D (unc-13 homolog D)
- HLA-G (major histocompatibility complex, class I, G)
- TNFRSF9 (TNF receptor superfamily member 9)
- ERAP1 (endoplasmic reticulum aminopeptidase 1)
- MCL1 (MCL1 apoptosis regulator, BCL2 family member)
- HAVCR2 (hepatitis A virus cellular receptor 2)
- CD8A (CD8 subunit alpha)
- LY75 (lymphocyte antigen 75)
- STK4 (serine/threonine kinase 4)
- LYST (lysosomal trafficking regulator)
- FASLG (Fas ligand)
- RELB (RELB proto-oncogene, NF-kB subunit)
- REL (REL proto-oncogene, NF-kB subunit)
- IL21R (interleukin 21 receptor)
- SH2D1A (SH2 domain containing 1A)
- PRKD2 (protein kinase D2)
- EBAG9 (estrogen receptor binding site associated antigen 9)
- BCL3 (BCL3 transcription coactivator)
- BCL2L11 (BCL2 like 11)
- IRF8 (interferon regulatory factor 8)
- IFNGR1 (interferon gamma receptor 1)
- FAS (Fas cell surface death receptor)
- SERPINB9 (serpin family B member 9)
- IFNAR2 (interferon alpha and beta receptor subunit 2)
- RAB27A (RAB27A, member RAS oncogene family)
- CD8B (CD8 subunit beta)
- XCL1 (X-C motif chemokine ligand 1)
- CTSC (cathepsin C)
- ITK (IL2 inducible T cell kinase)
- TNF (tumor necrosis factor)
- PNLIPRP2 (pancreatic lipase related protein 2 (gene/pseudogene))
- CD7 (CD7 molecule)
- IL2 (interleukin 2)
- TOX (thymocyte selection associated high mobility group box)
- INPP5D (inositol polyphosphate-5-phosphatase D)
- CD27 (CD27 molecule)
- IL15 (interleukin 15)
- CD70 (CD70 molecule)
- IFNGR2 (interferon gamma receptor 2)
- PNP (purine nucleoside phosphorylase)
- B2M (beta-2-microglobulin)
- ITGAL (integrin subunit alpha L)
- GZMA (granzyme A)
- IL23A (interleukin 23 subunit alpha)
- IFNG (interferon gamma)
- IL12B (interleukin 12B)
- TAP1 (transporter 1, ATP binding cassette subfamily B member)
- PDCD1LG2 (programmed cell death 1 ligand 2)
- PSME2 (proteasome activator subunit 2)
- G6PC2 (glucose-6-phosphatase catalytic subunit 2)
